Organism: Homo sapiens
Source: Enrichr library Azimuth 2023
Set type: marker genes of a cell type
Resource: https://azimuth.hubmapconsortium.org/

Genes (9):
IGFBP7, IFI27, SPARCL1, ACKR1, GNG11, CLDN5, AQP1, MGP, RAMP2

Gene list: Lung V2 (HLCA)-ann Finest level-EC Venous Pulmonary
